# pyruvate carboxylase deficiency disease

Organism: Mus musculus
Source: Alliance of Genome Resources disease annotations
Evidence codes: IEA electronic annotation

A carbohydrate metabolic disorder that is characterized by deficiency of pyruvate carboxylase causing decreased utilization of carbohydrates and toxic accumulation of lactic acid, possibly has symptom periodic lactate elevations, gastrointestinal upset, neonatal onset of metabolic acidosis, failure to thrive, developmental delay, seizures, death, and has material basis in autosomal recessive inheritance of mutation in the PC gene, which encodes pyruvate carboxylase, a critical protein in the citric acid cycle and in gluconeogenesis.

Associated genes (1):
- Pcx (pyruvate carboxylase): implicated via orthology, IEA based on PC (Hsa)

Identifier: DOID:3651
Synonyms: ataxia with lactic acidosis 2; ataxia with lactic acidosis II; deficiency of pyruvic carboxylase; PC deficiency; PC-RELATED CONDITION; pyruvate carboxylase deficiency
Parent terms: is a carbohydrate metabolic disorder; is a mitochondrial metabolism disease; is a Pyruvate Metabolism, Inborn Errors; is a Metabolic Brain Diseases, Inborn
